CTD Gene-Disease Associations
Organism: Homo sapiens
Source: Harmonizome
Disease-gene interactions from manually curated literature

Oculocerebrorenal Syndrome: OCRL
  OMIM mapping confirmed by DO. [SN]. (Human Disease Ontology, DOID_1056)
Mesenteric Vascular Occlusion: JAK2, SERPIND1
AIDS-related Kaposi sarcoma: BCL2
Atrial Fibrillation, Familial, 2: ATFB2
Neuropathy, hereditary motor and sensory, Okinawa type: HMSNO
Facial paresis, hereditary, congenital: HOXB1, MBS2, MBS3
MUSCULAR DYSTROPHY-DYSTROGLYCANOPATHY (CONGENITAL WITH MENTAL RETARDATION), TYPE B, 2: POMT2
Tooth Loss: NFKBIA, PRL, SYNE1, IL1B, MAPK3, MAPK1
Prostate Cancer, Hereditary, 13: MSMB
Lipid Metabolism Disorders: HADHB
Gray Platelet Syndrome: NBEAL2
  Gray platelet syndrome (GPS) is a rare inherited bleeding disorder characterized by macrothrombocytopenia, myelofibrosis, splenomegaly and typical gray appearance of platelets on Wright stained peripheral blood smear. (Orphanet Rare Disease Ontology, Orphanet_721)
Diamond-Blackfan Anemia 7: RPL11
Aromatase deficiency: CYP19A1
  Aromatase deficiency disrupts the synthesis of estradiol, resulting in hirsutism of mothers during gestation of an affected child; pseudohermaphroditism and virilization in women; and tall stature, osteoporosis and obesity in men. (Orphanet Rare Disease Ontology, Orphanet_91)
Glycogen Storage Disease: PHKA2, GYG1
  A glycogen metabolism disorder that has_material_basis_in enzymes deficiencies necessary in the processing of glycogen synthesis or breakdown within muscles, liver, and other cell types. (Human Disease Ontology, DOID_2747)
Inflammatory Bowel Disease 12: IBD12
Uterine Hemorrhage: LHB, PRLR, OXT
  presence of bleeding in the uterus; often in response to failed pregnancy (Mammalian Phenotype Ontology, MP_0004898)
Glutamine deficiency, congenital: GLUL
Familial dermographism: DDU
Ovarian Hyperstimulation Syndrome: FSHR
  OMIM mapping confirmed by DO. [SN]. (Human Disease Ontology, DOID_5425)
Langer mesomelic dysplasia: SHOX
  Langer mesomelic dysplasia (LMD) is characterized by severe disproportionate short stature with mesomelic and rhizomelic shortening of the upper and lower limbs. (Orphanet Rare Disease Ontology, Orphanet_2632)
EPILEPSY, FAMILIAL ADULT MYOCLONIC, 2: STARD7
Creutzfeldt-Jakob Syndrome: HLA-DQB1, PRNP
Macular Degeneration, Age-Related, 10: TLR4
Pneumonia, Viral: ACE
Charcot-Marie-Tooth Disease, Axonal, Type 2n: AARS1
Follicular Cyst: SCARB1
MITOCHONDRIAL DNA DEPLETION SYNDROME 4A (ALPERS TYPE): POLG
Mental Retardation, X-Linked, Syndromic 13: MECP2
Hypoparathyroidism: CASR
  A parathyroid gland disease characterized by decreased function of parathyroid glands with underproduction of parathyroid hormone (PTH), leading to abnormally low ionized calcium levels in the blood. (Human Disease Ontology, DOID_11199)
Premature Ovarian Failure 6: FIGLA
